Transcription factor: TIGD5 (tigger transposable element derived 5)
Species: Homo sapiens
Database: ChEA3 tissue library, upper GI
Content: genes co-expressed with the factor in samples of this tissue

Co-expressed genes (300):
LA16C-3G11.7, RPS2P1, RP3-425C14.6, LAMC3, HNRNPCP6, SETP17, RPL26P31, AP000857.2, RP11-160H12.3, RP3-477M7.5, RP3-432I18.1, NIFKP1, DDX18P1, OR7E129P, RP11-7F18.1, RP11-432M8.18, ALG1L13P, ASB13, RP11-313M3.1, RP11-411B10.4, UBQLN1, RPL7P11, CTD-2514C3.1, OR7E121P, ALOXE3,
SMG8, P2RX5, EIF3FP3, HSD17B3, PFAS, AC112497.1, BNC1, SPMAP2, RPL21P10, CBS, CTC-518B2.8, RPSAP47, RP11-45M22.4, RP4-576H24.4, RPL30P15, CCDC71, UQCRC2, MTSS2, CTD-2510F5.6, NKX2-8, TEDC1, RP11-109P14.8, KCNS2, IGHVII-44-3, PYCR3,
JAG1, RP11-262H14.5, ARCN1, EEF1A1P1, SACK1H, RP11-667M19.9, RPS6KA4, SNX18P7, RNF224, NDOR1, RGS9BP, CD276, FAM53A, MYBBP1A, SLC7A5, TSSK5P, TNFSF10, CAV1, TCOF1, CPSF1, TPGS1, ENO1P1, VAX2, COL17A1, RPS20P21,
GJA3, RANGAP1, CS, RP11-934B9.3, PRAG1, ICE1, CHAMP1, RP11-631M21.7, EIF4G1, RHOD, LEFTY2, FBXO10, NACC1, TEX19, FRMD8, CD44, ITGB1BP2, GPC1, TSSK6, AC004951.5, SPCS2P4, RP11-146E13.5, SLC3A2, C14orf39, PPRC1,
ALOX12B, ARHGAP23, RP3-340B19.2, POM121, RP11-989E6.13, ENTR1, WNT7B, KRT17P7, CUL1, PSME2P2, AL021546.6, ASS1, PAX7, HOXD13, FAM89A, ITGA6, AJUBA, SNRPFP1, POTEF, MUL1, AC069282.6, ADAR, ULBP3, IRAK1, HNRNPA3P12,
FIBCD1, NRG1, HMX1, IFIT3, TOP1MT, EMX1, PRNP, SNX5P1, WNT3A, LAMA5, SSTR5, CCT6A, HOXD11, IARS2, FASTKD5, RP11-254A17.1, RABL6, ZNF768, RP11-244F12.1, SSU72L2, CCAR2, CA4, RP11-815J4.7, AC005336.4, RPL7AP58,
UBQLN4P1, UPF1, RP4-803A2.2, SOX15, U2AF2, PARP14, SLC9A3P2, PXN, NEK2P4, WNT10A, TNS4, MTCL2, MYO1B, DGKZ, KRT8P18, IQCJ-SCHIP1, PCNPP1, RP11-630I5.1, CAP1P2, SRP72, PLEC, YWHAZP4, SCDP1, PSME3, SSU72L5,
ISG15, FPGS, SCD, TKT, YWHAZ, NPM1P34, XRCC6P2, RP11-603B24.2, XRCC6P5, NSMF, PKDREJ, RPS3AP29, SBK3, KRT5, RFWD3, STK24P1, TEKTIP1, SUMF2, DLL1, APLN, RP11-274E7.2, PLK1, SUPT16HP1, XPOT, EIF5A,
YWHAZP2, RPL21P32, MIOS, WARS1, NIPSNAP2, UGT1A3, MICALL1, AP2M1, TLX1, EGFR, EIF4A1P10, RPL8, PPAN-P2RY11, MMP14, LTBR, SENP3-EIF4A1, PLEKHG5, CDH3, ATXN2L, KRT17P3, RPL7A, KCNJ5-AS1, KRT9, NPM1P50, CROCCP4,
ANXA2P1, LHX3, ACTBP2, MFNG, ALG1L6P, KRT74, BYSL, C10orf105, TVP23C-CDRT4, KRT8P14, CHAC1, TIGD3, KIRREL1, RP11-280O24.3, SPHK1, PES1, ENTPD6, CD109, ALX4, EIF4A1P7, ARMC6, VAV2, PADI3, EIF4H, DUSP5P1,
GEMIN5, LY6E, TRIB3, OAS3, DIAPH1, SENP3, PPARD, YWHAG, RALY, SHMT2, FASN, GJA4, HSPD1P5, HNRNPA3P10, HMGA1P1, ZNF219, TMPPE, CLEC4GP1, PLXNA1, ITGB4, CLEC3B, RP11-12M9.4, MPG, KLRG2, YBX1P2,
EIF4A1P4, SLC1A5, NECAB2, RP5-961K14.1, SNX18P12, SUPT16H, RP11-599B13.9, SERPINB5, ZNF572, PSAT1, RP11-20I23.3, SLC46A2, SLC39A1, SRF, NUTM2E, SPRR4, ZNF543, HDGF, CARM1, KRT8P13, CDC25B, CICP3, PCNPP5, TPD52L2, PRPS1P2
